# regulation of signal transduction (GO:0009966)

Organism: Caenorhabditis elegans
Source: WormEnrichr library GO Biological Process GeneRIF Predicted zscore
Set type: genes predicted for the term from their co-expression with genes already linked to it

Genes (200):
afd-1, ags-3, alg-2, alr-1, arr-1, arrd-4, asd-1, atg-5, attf-2, baz-2, bed-1, bet-1, bet-2, C05D9.7, C06E1.1, C09E7.4, C35E7.5, C52B9.8, cam-1, capg-1, cbp-1, ccr-4, cdc-14, cdc-25.2, cdl-1,
cdt-1, ceh-27, ceh-38, ceh-58, cfz-2, chd-3, chd-7, chdp-1, cht-1, cit-1.2, citk-1, cls-3, coh-1, csk-1, cya-1, cyd-1, daf-1, daf-19, daf-3, dcap-2, dcp-66, dct-1, dgn-1, dhhc-1, die-1,
dlg-1, dpff-1, dpy-21, dpy-22, dpy-27, dpy-28, ebax-1, efn-4, egl-27, egrh-1, egrh-3, elks-1, elt-1, epc-1, epg-7, epn-1, eya-1, F09C8.2, F12F6.1, F31A3.5, F33E2.5, F46H5.4, F48F7.6, F52G3.1, F54D5.5,
flcn-1, fmil-1, fox-1, gei-4, gid-1, gogo-1, gpb-1, grk-1, H28G03.2, hel-1, hinf-1, his-72, hlh-2, hmr-1, hpk-1, hrpa-1, hst-6, htz-1, igcm-3, inx-3, jmjd-2, K04C1.2, K09F5.6, K10C3.4, lag-1,
lat-1, ldb-1, let-19, let-418, let-526, lgg-2, lin-15B, lin-65, lin-66, lron-11, lsd-1, lsy-12, lsy-2, lsy-22, mab-20, mbk-2, mcm-7, mec-8, mig-14, mig-38, miz-1, mls-2, mtm-3, myrf-2, nono-1,
npp-4, nrd-1, nrde-3, nsy-1, panl-3, pbrm-1, pis-1, pkn-1, pola-1, ppm-1.D, pqe-1, pqn-15, pqn-21, pqn-39, pqn-41, pqn-59, pqn-65, pqn-80, ptp-3, pxd-1, R02D5.1, R04E5.8, R09F10.3, rho-1, ric-8,
sam-10, sax-3, scd-1, sdn-1, sea-2, set-16, sex-1, sli-1, smk-1, sop-2, sor-1, spat-3, sup-17, sup-26, sur-2, swan-1, swan-2, swsn-1, swsn-4, swsn-7, sys-1, T09B4.5, T26C12.3, taf-12, taf-3,
tag-294, tam-1, ten-1, tlk-1, tol-1, tres-1, tsct-2, ubc-3, unc-34, unc-37, unc-84, utx-1, vab-1, W03G11.4, wnk-1, wrm-1, xpo-1, Y67H2A.10, Y82E9BR.1, zag-1, zfp-1, ZK1053.4, ZK154.5, ztf-11, ztf-6
